# PMC5310915 F12

Organism: Homo sapiens
Source: Enrichr library PFOCR Pathways 2023
Set type: genes read from a pathway figure of a published paper
Resource: https://pfocr.wikipathways.org/

Genes (10):
CPT2 FABP3 ILK LPL MMP1 MMP1A PLTP PPARA UBC UCP1

Study: PMC5310915
